Organism: Homo sapiens
Source: Harmonizome dataset GeneSigDB Published Gene Signatures
Set type: PubMedID
Association: gene-PubMedID associations by PubMedID of publication reporting gene signature
Measurement: association by data aggregation

Genes (29):
BAP1 BMERB1 BTBD2 CCNB2 CDKN1A CFL1 CLDN10 CTNNAL1 EIF1 FASN JTB KIF13B KIF14 MCM6 MRPL9 NCK1 PARP4 PCCB RAD21 RHEB SNRPB ST6GALNAC2 STARD7 STAT1 TMX4
TPX2 TSPAN3 TUBA1B UVRAG

Gene list: 15558012-Table2
Study: PMID:15558012
Link: http://genesigdb.org/genesigdb/signaturedetail.jsp?signatureId=15558012-Table2
